Organism: Arabidopsis thaliana
Source: Gene Ontology annotations
Aspect: cellular component
Evidence codes: IBA biological aspect of ancestor

Genes annotated directly (2):
- RBL: part of, IBA
- AT2G18220 (Noc2p family): part of, IBA

GO term: Noc1p-Noc2p complex
A heterodimer associated with 90S and 66S preribosomes. Predominantly, but not exclusively, nucleolar; involved in ribosomal large subunit biogenesis.
Identifier: GO:0030690
Parent terms: is a Noc complex; part of 90S preribosome; part of preribosome, large subunit precursor
